Organism: Homo sapiens
Source: Gene Ontology annotations
Aspect: cellular component
Evidence codes: IDA direct assay; IEA electronic annotation; ISS sequence or structural similarity

Genes annotated directly (6):
- FKBP1A (FKBP prolyl isomerase 1A): located in, ISS
- PLCB3 (phospholipase C beta 3): located in, IDA PMID:37172014
- RASAL3 (RAS protein activator like 3): located in, IDA PMID:25652366
- SNAP23 (synaptosome associated protein 23): is active in, IEA
- STX1A (syntaxin 1A): located in, IEA
- VAMP4 (vesicle associated membrane protein 4): is active in, IEA

Further genes annotated to more specific terms (251):
ACP1, ADCY3, AJAP1, AKAP5, ALG1, ALG13, ALG14, ALG2, ALG5, ALOX15, ANK1, AP2A1, AP2A2, AP2B1, AP2M1, AP2S1, AP4B1, ARF1, ASPSCR1, ATP2C2, BAIAP2, BECN1, BIRC2, BLOC1S1, BLOC1S2,
BORCS5, BORCS6, BORCS7, BORCS8, C2CD2L, C3, CACNB4, CARMIL2, CD2, CDH1, CDIP1, CDK16, CERK, CERS1, CERS2, CERS4, CERS5, CFB, CFP, CGAS, CHMP4A, CHMP4B, CHMP4BP1, CHMP4C, CHMP7,
CHUK, CNP, CNR2, CYLD, CYTH1, DEGS1, DIABLO, DLG1, DNAJA1, DNAJA3, DNAJB2, DSG1, EEF1A1, EEF1A2, EFCAB7, EPM2A, EPM2AIP1, EPN3, ESYT2, ESYT3, FADD, FARP1, FDFT1, FER, FERMT2,
FES, G6PD, GCK, GEM, GFAP, GM2A, GNA11, GNA12, GNA13, GNA14, GNA15, GNAI1, GNAI2, GNAI3, GNAL, GNAO1, GNAQ, GNAS, GNAT1, GNAT2, GNAT3, GNAZ, GNB1, GNB2, GNB3,
GNB4, GNB5, GNG10, GNG11, GNG12, GNG13, GNG14, GNG2, GNG3, GNG4, GNG5, GNG5B, GNG7, GNG8, GNGT1, GNGT2, GNRH1, GPHN, GPR88, GRK2, HCK, HID1, HK1, HK2, HK3,
HKDC1, HM13, HMGCR, HTRA2, IKBKB, IQGAP1, ITPR3, JAK1, JAK2, JAK3, JUP, KAT2A, KCNAB1, KCNAB2, KCNIP1, KDSR, KIT, KRAS, KXD1, LDLRAP1, LILRB4, LITAF, LITAFD, LRRK2, LSS,
LYN, MAP2K2, MCF2L, MICALL1, MIEN1, MYD88, MYH10, MYH9, MYO1F, MYZAP, NCF1, NLRP10, NPC1, NPHS2, NTSR1, OSBPL2, OTULINL, PALM, PGM5, PI4KB, PITPNM2, PKD2, PKP4, PLCD1, PLCD3,
PLCD4, PLEKHA4, PPP1R9B, PPP3CA, PRMT8, PTEN, PTP4A1, PTPN1, PTPN22, PTPN3, PTPN4, PTPN7, PTPRC, QTRT1, QTRT2, RAB21, RAB5A, RACGAP1, RASA3, RASGRP4, RGS1, RGS13, RGS16, RGS17, RGS18,
RGS19, RGS2, RGS20, RGS21, RGS4, RGS5, RGS8, RHOA, RNF31, RPL27, RPS26, RPS28, RPS29, RYR2, S100A6, SAMD10, SAMD12, SHROOM4, SLC4A1, SNAPIN, SNX18, SNX5, SOCS3, SPPL2A, SPPL2B,
SPPL2C, SPPL3, SPTA1, SPTB, SPTLC1, SPTLC2, SPTSSA, SQLE, STAC, STAC2, STAC3, STARD3, SYAP1, SYT6, TGM3, TH, THADA, TIRAP, TRADD, TRAF2, TRAF3, TRAF3IP2, TRAF5, TRAF6, TYK2,
VAPA

GO term: cytoplasmic side of membrane
The leaflet of a membrane that faces the cytoplasm, including any protein embedded in, attached to, or peripherally associated with it.
Identifier: GO:0098562
Parent terms: is a side of membrane
Child terms with annotated genes: cytoplasmic side of plasma membrane (178); cytoplasmic side of endosome membrane (8); cytoplasmic side of mitochondrial outer membrane (10); cytoplasmic side of transport vesicle membrane (1); cytoplasmic side of Golgi membrane (4); cytoplasmic side of endoplasmic reticulum membrane (38); cytoplasmic side of lysosomal membrane (15); cytoplasmic side of trans-Golgi network membrane (3)
